ribonucleoside-diphosphate reductase inhibitor activity
Schizosaccharomyces pombe, Gene Ontology annotations

Binds to and stops, prevents or reduces the activity of ribonucleoside-diphosphate reductase.

Identifier: GO:1990846
Parent terms: is a enzyme inhibitor activity
Aspect: molecular function
Evidence codes: IBA biological aspect of ancestor; IDA direct assay

Genes annotated directly (2):
- spd1 (ribonucleotide reductase (RNR) inhibitor): enables, IDA (has input cdc22; part of dCDP biosynthetic process) PMID:16317005; IBA
- spd2 (ribonucleotide reductase (RNR) inhibitor family): enables, IBA
